Gene set: OVCAR-3
Species: Homo sapiens
Database: Enrichr library DepMap CRISPR GeneDependency CellLines 2023
Set type: genes whose CRISPR knockout reduces the fitness of a cancer cell line
Resource: https://depmap.org/

Genes (392):
AARS2, ACAP2, ACP7, ADAP2, AHNAK, AIFM1, AKR1B15, ALG10, AMY2A, ANKMY2, ANKRD27, APC, APLP1, ARHGAP29, ARHGAP33, ARID1A, ARID2, ARNT, ASNS, ATAD5, ATF7, ATP23, ATP5MG, ATP5PF, ATP5PO,
B3GNT9, BARD1, BCS1L, BET1, BIRC2, BIRC6, BLTP2, BMAL1, BNIP3, BRPF1, BTAF1, C12orf75, C2orf78, C6orf89, C9orf78, CACNG6, CAPNS1, CARS2, CCDC43, CCER2, CCNE1, CCNP, CD2BP2, CDC42EP2, CEP135,
CEP290, CERS5, CFDP1, CHCHD5, CHD8, CHKA, CHST8, CIMAP3, CLCC1, CNOT9, COA5, COA7, COG6, COPRS, COQ2, CORO6, COX19, COX6B1, COX6C, COXFA4, CPAP, CPD, CPLANE2, CRLF3, CTDNEP1,
CWC25, CXADR, DCTN1, DDX28, DDX50, DHX30, DICER1, DNAJA1, DNAJC19, DROSHA, ECH1, EEF1A1, EFR3A, EGR2, EHBP1L1, EIF1AY, ELOF1, EP300, ERAL1, EVI2A, EVI2B, EXOC8, EXTL2, FAAP24, FAM131C,
FAM222B, FAR2, FBXO17, FBXO42, FBXW7, FCGR1A, FERMT2, FFAR1, FFAR2, FUBP1, FXYD5, FZR1, GATAD1, GFOD2, GGN, GLMN, GLRX5, GOSR1, GPI, GRSF1, GSDMA, GSDMB, GSTA5, HIPK4, HLA-C,
HLA-DRB1, HNRNPA1L2, HORMAD1, HSD17B10, HSF4, HSPB6, IDH3A, IFNL1, IMPDH2, INHBE, INTS4, ISCA1, IST1, KCNH5, KCNK7, KEAP1, KIDINS220, KIF22, KIFBP, KMT2B, KMT2D, KRT8, KRTAP21-1, KRTAP4-9, KRTAP5-3,
LARP4, LARS2, LCE1F, LCE2C, LCN8, LENG8, LGALS14, LGALS16, LGALS4, LGALS9, LILRA1, LILRA5, LIN54, LIN9, LMNB1, LRFN1, LRFN3, LRRC37B, LSM14A, LUC7L2, MAP1LC3B2, MAP4K1, MAPKAP1, MED10, MED19,
MED7, MEIOC, MEMO1, MEN1, METTL15, METTL17, MIB1, MIX23, MPHOSPH6, MPRIP, MRGPRX3, MRM2, MRPL11, MRPL14, MRPL15, MRPL16, MRPL17, MRPL18, MRPL19, MRPL20, MRPL23, MRPL24, MRPL28, MRPL46, MRPL48,
MRPL50, MRPL54, MRPL58, MRPL9, MRPS15, MRPS18B, MRPS2, MRPS25, MRPS26, MRPS27, MRPS28, MRPS31, MRPS35, MRPS6, MRPS7, MRPS9, MTERF3, MTIF2, MYBL2, MYO18A, NCCRP1, NCOA4, NDUFA7, NDUFA8, NDUFB1,
NDUFB6, NDUFB8, NDUFS1, NDUFV1, NFKBIB, NFYA, NIPBL, NOSIP, NPHS1, NPM1, NR2C2AP, NRBF2, NSMCE1, NSMCE2, NSRP1, NSUN4, NUP35, NUP58, NXT1, ODF1, ORMDL3, PAK4, PARD6B, PARL, PAX8,
PDCD5, PDPR, PDS5A, PIP4K2C, PLEKHF1, PLEKHG2, PLEKHM1, PRDM10, PRDX2, PRODH2, PRORP, PRPF39, PSENEN, PTCD1, PTPN1, PXN, RANBP1, RARS2, RASGRP2, RASGRP4, RBIS, RBM10, RELA, RGL4, RICTOR,
RIF1, RINL, RIPK3, RNF123, RNF40, RPL13A, RPL15, RPL21, RPL23A, RPL35A, RPL36A, RPL6, RPL7L1, RPP25L, RPS10, RPS2, RPSA, RPUSD4, RRAD, RRN3, RYR1, SCGB2A1, SCYL1, SDHAF1, SDHAF2,
SDHB, SEBOX, SETD2, SHLD2, SIRT2, SIVA1, SLC13A2, SLC25A5, SLC2A1, SLC30A9, SLC6A4, SLC7A1, SLC7A10, SMARCA4, SMG1, SMIM3, SNRNP48, SNRPD3, SOCS3, SOX2, SPAG5, SPCS1, SPINT2, SPRED3, SPRR1B,
SSX5, STAM2, STRIP1, STXBP3, SUZ12, SYCN, TACC3, TADA2A, TAF1D, TAFAZZIN, TARM1, TBC1D28, TBC1D8, TEFM, TFB1M, THOC6, TIGD3, TIMM17A, TMED5, TNPO1, TRAF2, TRUB2, TSFM, TSLIG3C, TUBG2,
TUFM, TWF1, U2AF1L4, UBA6, UBC, UBE2V1, UBR5, UQCR11, UQCRB, UQCRQ, USE1, USP1, VSTM2B, WARS2, WDR36, WDR70, WDR87, WDR88, WWTR1, XAGE3, XPR1, XRCC4, ZBTB32, ZBTB41, ZC3H13,
ZC3H3, ZFC3H1, ZFP14, ZNF217, ZNF382, ZNF540, ZNF559, ZNF568, ZNF569, ZNF571, ZNF573, ZNF780B, ZNF792, ZNF793, ZNF829, ZNF875, ZNRD2
